GO term: dimethylglycine dehydrogenase activity
Species: Canis lupus familiaris
Database: Gene Ontology annotations
Description: Catalysis of the reaction: N,N-dimethylglycine + electron-transfer flavoprotein + H2O = sarcosine + formaldehyde + reduced electron-transfer flavoprotein.
Identifier: GO:0047865
Parent terms: is a oxidoreductase activity, acting on the CH-NH group of donors, flavin as acceptor
Aspect: molecular function
Evidence codes: IBA biological aspect of ancestor; IEA electronic annotation

Genes annotated directly (1):
- DMGDH (dimethylglycine dehydrogenase): enables, IEA; IBA
